immunodeficiency 71
Mus musculus, Alliance of Genome Resources disease annotations

A combined immunodeficiency characterized by thrombocytopenia, impaired neutrophil and T-cell chemotaxis, impaired T-cell activation, and onset in infancy or early childhood of recurrent infections and inflammatory features that has material basis in homozygous or compound heterozygous mutation in the ARPC1B gene on chromosome 7q22.1.

Identifier: DOID:0112004
Synonyms: ARPC1B-RELATED CONDITION; IMD71; immunodeficiency-71 with inflammatory disease and congenital thrombocytopenia; platelet abnormalities with eosinophilia and immune-mediated inflammatory disease; PLTEID
Parent terms: is a autosomal recessive disease; is a combined immunodeficiency; is a blood platelet disease; is a Eosinophilia; is a Inflammation
Evidence codes: IEA electronic annotation

Associated genes (1):
- Arpc1b (actin related protein 2/3 complex, subunit 1B): implicated via orthology, IEA based on ARPC1B (Hsa)
